Organism: Caenorhabditis elegans
Source: WormEnrichr library GO Biological Process 2018
Set type: genes annotated to a Gene Ontology biological process

Genes (9):
tra-3, adm-4, sel-12, Y56A3A.2, imp-2, imp-3, hop-1, sup-17, imp-1

Set: membrane protein proteolysis (GO:0033619)
